Pou3f1 (POU domain, class 3, transcription factor 1)
Mus musculus, RegNetwork

Targets (560):
1700031P21Rik 1700034K08Rik 1700036G14Rik 1700049E22Rik 2310008N11Rik 2310068J16Rik 2700069I18Rik 2810433D01Rik 3110021N24Rik 4833419F23Rik 4930449E18Rik 4930452G13Rik 4930455J16Rik 4930539C22Rik 4933407E24Rik 4933417E11Rik 4933429K18Rik 5031425E22Rik 6030458C11Rik 6530402F18Rik 9430041J12Rik A2m A630095N17Rik Abl1 Acap2
Adat1 AI427809 AI463170 AI854517 Akap1 Akap17b Akap8l Akirin2 Aldh1a2 Amdhd2 Anxa1 Arap1 Arhgdig Arhgef2 Arhgef39 Arid1a Arl6ip5 Arpc4 Arpp21 Asic2 Ate1 Atf3 Atrx Atxn7l1 Atxn7l3b
B330016D10Rik Bag2 Baiap2l2 Batf2 BC048943 Bcas3os2 Bcor Bhlhe40 Bltp2 Bsx Bub1 C230024C17Rik C2cd4c Ca10 Cahm Calca Camkmt Camkv Ccser1 Ccz1 Cdca2 Cdh10 Chd4 Chdh Chn1
Ciao1 Cilk1 Cks1b Clasp2 Col4a6 Copa Csmd3 Csnk1d Ctbp2 Ctnnbl1 Cxcl1 D030025P21Rik D17H6S53E Dbh Dennd4a Dio3os Dlx1as Dlx6 Dlx6os2 Dmrt3 Dock10 Drc5 Dtd1 Dyrk1a Dyrk2
E2f3 Eef1g Efnb3 Eif2b2 Elavl4 Elf3 Epc2 Epha7 Extl2 Fabp4 Faf1 Fam236e Fancl Fdx2 Fezf2 Fgf4 Fign Fkbp10 Flrt2 Foxa1 Foxo1 Frmd4a Fshb Fxyd2 Fzd5
G2e3 Gapdh Garin3 Gatad2a Gdi2 Gfra3 Gm10532 Gm11240 Gm12695 Gm14718 Gm15417 Gpank1 Gpr21 Gpr83 Gprin1 Gsc Gse1 Gss Gsx1 Gt(ROSA)26Sor H2-Eb1 Hacd4 Hamp Hand1 Hectd2
Hhla1 Hivep3 Hmgb2 Hoxa11os Hoxa5 Hoxc8 Hs6st2 Hsf5 Hspe1 Hyls1 Icam1 Ift81 Igsf1 Il1rapl1 Immp2l Impdh1 Iqgap2 Irf5 Irx3 Itprip Jak1 Jarid2 Jpt2 Kat6b Kbtbd6
Kcne1 Kctd15 Kdm2b Kif2c Klhl14 Lemd3 Limk2 Lims1 LOC329427 LOC434412 Lpp Ltap1 Ltbp1 Lyz3 Magee2 Mapk11 Mars2 Mb21d2 Mchr1 Mir1247 Mir125b-1 Mir1897 Mir1907 Mir195a Mir28b
Mir3076 Mir30f Mir346 Mir3473e Mir378c Mir3970 Mir467a-10 Mir467a-3 Mir467a-6 Mir497 Mir5101 Mir5103 Mir5120 Mir5128 Mir5131 Mir5133 Mir5135 Mir546 Mir5710 Mir6237 Mir6240 Mir6244 Mir6343 Mir6365 Mir6374
Mir6386 Mir6389 Mir6391 Mir6394 Mir6396 Mir6400 Mir6402 Mir6405 Mir669g Mir669j Mir669n Mir717 Mir767 Mir7k Mir877 Mm2pr mmu-let-7i-3p mmu-let-7i-5p mmu-miR-100-3p mmu-miR-100-5p mmu-miR-1193-3p mmu-miR-1193-5p mmu-miR-1199-3p mmu-miR-1199-5p mmu-miR-1224-3p
mmu-miR-1224-5p mmu-miR-124-3p mmu-miR-124-5p mmu-miR-1247-3p mmu-miR-1247-5p mmu-miR-125b-1-3p mmu-miR-125b-5p mmu-miR-139-3p mmu-miR-139-5p mmu-miR-145a-3p mmu-miR-145a-5p mmu-miR-155-3p mmu-miR-155-5p mmu-miR-1843a-3p mmu-miR-1843a-5p mmu-miR-1897-3p mmu-miR-1897-5p mmu-miR-1933-3p mmu-miR-1933-5p mmu-miR-195a-3p mmu-miR-195a-5p mmu-miR-1965 mmu-miR-1982-5p mmu-miR-1982.1-3p mmu-miR-1982.2-3p
mmu-miR-199a-3p mmu-miR-199a-5p mmu-miR-1b-3p mmu-miR-1b-5p mmu-miR-203-3p mmu-miR-203-5p mmu-miR-211-3p mmu-miR-211-5p mmu-miR-218-2-3p mmu-miR-218-5p mmu-miR-21a-3p mmu-miR-21a-5p mmu-miR-23a-3p mmu-miR-23a-5p mmu-miR-24-2-5p mmu-miR-24-3p mmu-miR-26a-2-3p mmu-miR-27a-3p mmu-miR-27a-5p mmu-miR-300-3p mmu-miR-300-5p mmu-miR-3058-3p mmu-miR-3058-5p mmu-miR-3059-3p mmu-miR-3059-5p
mmu-miR-3068-3p mmu-miR-3068-5p mmu-miR-3074-1-3p mmu-miR-3074-5p mmu-miR-3076-3p mmu-miR-3076-5p mmu-miR-3077-3p mmu-miR-3077-5p mmu-miR-3078-3p mmu-miR-3078-5p mmu-miR-3079-3p mmu-miR-3079-5p mmu-miR-3080-3p mmu-miR-3080-5p mmu-miR-3083-3p mmu-miR-3083-5p mmu-miR-3084-3p mmu-miR-3084-5p mmu-miR-3089-3p mmu-miR-3089-5p mmu-miR-3096b-3p mmu-miR-3096b-5p mmu-miR-3108-3p mmu-miR-3108-5p mmu-miR-3110-5p
mmu-miR-322-3p mmu-miR-322-5p mmu-miR-344g-3p mmu-miR-344g-5p mmu-miR-346-3p mmu-miR-346-5p mmu-miR-3471 mmu-miR-351-3p mmu-miR-351-5p mmu-miR-361-3p mmu-miR-361-5p mmu-miR-378a-3p mmu-miR-378a-5p mmu-miR-381-3p mmu-miR-381-5p mmu-miR-383-3p mmu-miR-383-5p mmu-miR-423-3p mmu-miR-423-5p mmu-miR-463-3p mmu-miR-463-5p mmu-miR-465b-3p mmu-miR-465c-3p mmu-miR-465c-5p mmu-miR-466b-3p
mmu-miR-466b-5p mmu-miR-466e-3p mmu-miR-466e-5p mmu-miR-467a-3p mmu-miR-467a-5p mmu-miR-468-3p mmu-miR-468-5p mmu-miR-487b-3p mmu-miR-487b-5p mmu-miR-494-3p mmu-miR-494-5p mmu-miR-495-3p mmu-miR-495-5p mmu-miR-497-3p mmu-miR-497-5p mmu-miR-503-3p mmu-miR-503-5p mmu-miR-505-3p mmu-miR-505-5p mmu-miR-509-3p mmu-miR-509-5p mmu-miR-539-3p mmu-miR-539-5p mmu-miR-543-3p mmu-miR-543-5p
mmu-miR-544-3p mmu-miR-544-5p mmu-miR-574-3p mmu-miR-574-5p mmu-miR-592-3p mmu-miR-592-5p mmu-miR-6243 mmu-miR-6392-3p mmu-miR-6392-5p mmu-miR-666-3p mmu-miR-666-5p mmu-miR-667-3p mmu-miR-667-5p mmu-miR-669a-3-3p mmu-miR-669a-3p mmu-miR-669a-5p mmu-miR-669k-3p mmu-miR-669k-5p mmu-miR-669p-3p mmu-miR-669p-5p mmu-miR-679-3p mmu-miR-679-5p mmu-miR-680 mmu-miR-692 mmu-miR-7a-1-3p
mmu-miR-7a-5p mmu-miR-876-3p mmu-miR-876-5p mmu-miR-877-3p mmu-miR-877-5p mmu-miR-878-3p mmu-miR-878-5p mmu-miR-880-3p mmu-miR-880-5p mmu-miR-881-3p mmu-miR-881-5p Mreg Mrfap1 Mrps9 Msh5 Mss51 Mterf1b Mtus1 Mycbp2 Myh1 Mzt1 Necab1 Neurod1 Nhsl3 Nit1
Nkd1 Nomo1 Nr2f2 Nrl Nrxn1 Nsmce3 Ntng2 Numa1 Or10aa3 Or10ab4 Or2b2 Or5bh3 Or5h18 Or8g36 Otc P2rx3 P2ry4 Pacs1 Pantr1 Patl1 Pcdh7 Pcdhga4 Pcdhgb2 Pclo Pde1a
Pde4b Pde7a Pdia2 Pdk3 Pdss2 Pfkfb2 Pfn4 Pglyrp2 Phospho1 Pik3r1 Pip4k2b Pkp3 Pofut1 Porcn Ppox Prkd3 Prkg1 Prrt4 Psmc3ip Pspn Qrsl1 Rabgef1 Rad18 Rapgef3 Retreg2
Rhox13 Rian Rictor Rims1 Riok1 Rnf128 Rpl28 Rps6ka4 Rtn2 Samd5 Samsn1 Scn3a Sf3b4 Sgcz Sgsm1 Shox2 Skil Slc15a2 Slc1a6 Slc22a2 Slc25a11 Slc27a3 Slc43a2 Smad5 Snora69
Snord98 Snx12 Sorbs1 Sox10 Sox6 Spata32 St18 St6gal2 Stag1 Stat5b Tacr1 Tafa1 Tbata Tbcb Tbx15 Tbxas1 Tcf20 Tcf7l2 Tfdp2 Timeless Timp2 Tlcd5 Tle1 Tle2 Tmco4
Tmem255a Tnfrsf9 Tnik Tnni3 Tnpo2 Tnr Top1 Tpbg Trim3 Trim66 Trp63 Trps1 Tssk2 Tubg2 Txndc11 Ube2b Ube2h Ube4b Ulk2 Uncx Usp43 Vwc2l Wdfy3 Ywhab Zbtb8os
Zbtb9 Zc3h15 Zdhhc12 Zfhx4 Zfp185 Zfp280d Zfp384 Zfpm2 Zic1 Znrf1
